Organism: Rattus norvegicus
Source: Gene Ontology annotations
Aspect: biological process
Evidence codes: IBA biological aspect of ancestor; IMP mutant phenotype; ISO sequence orthology

Genes annotated directly (1):
- Myocd (myocardin): acts upstream of or within, ISO | involved in, IMP PMID:12392995; IBA; ISO

Genes annotated directly: involved in, ISO (4):
- Gata6 (GATA binding protein 6)
- Itga8 (integrin subunit alpha 8)
- Mrtfa (myocardin related transcription factor A)
- Npnt (nephronectin)

Genes annotated directly: acts upstream of or within, ISO (17):
Bmp4, Mrtfb, Ctnnb1, Nfatc3, Ntf3, Foxf1, Wnt4, Agt, Fgf10, Tmem204, Tbx3, Nfatc4, Tbx18, Mef2c, Tbx2, Acvr1, Wnt7b

Further genes annotated to more specific terms (28):
Adm, Aplnr, C3, Cfd, Cfh, Comp, Ednra, Ednrb, Efemp2, Eng, Epc1, Hes1, Hey2, Mesp1, Mir143, Mir145, Notch1, Pitx2, Qki, Ramp2, Sgcb, Six1, Smarca2, Smarca4, Sox9,
Srf, Tshz3, Vegfa

GO term: smooth muscle cell differentiation
The process in which a relatively unspecialized cell acquires specialized features of a smooth muscle cell; smooth muscle lacks transverse striations in its constituent fibers and are almost always involuntary.
Identifier: GO:0051145
Synonyms: nonstriated muscle cell differentiation
Parent terms: is a muscle cell differentiation
Child terms with annotated genes: enteric smooth muscle cell differentiation (1); vascular associated smooth muscle cell differentiation (26); ureter smooth muscle cell differentiation (3); kidney smooth muscle cell differentiation (1)
